Organism: Mus musculus
Source: miEAA, miRTarBase mature

microRNAs (2):
mmu-miR-190a-5p, mmu-miR-30e-5p

microRNA set: Nsg1
